# PGM2

Organism: Homo sapiens
Source: miEAA, NPInter mature

microRNAs (2):
- hsa-miR-1253
- hsa-miR-138-2-3p
